Organism: Mus musculus
Source: Alliance of Genome Resources curated wild-type expression
Aspect: anatomical structure

Genes expressed here (1):
- Pygm (muscle glycogen phosphorylase): (TS23, RNA in situ) PMID:21267068

Structure: intercostal muscle external layer
Identifier: EMAPA:18522
Parent terms: part of intercostal muscle
